CHL1 interactions
Homo sapiens, miEAA, miRPathDB Reactome mature

microRNAs (5):
- hsa-miR-106a-5p
- hsa-miR-1297
- hsa-miR-206
- hsa-miR-26a-5p
- hsa-miR-4465
